Organism: Rattus norvegicus
Source: Rat Genome Database Pathway Ontology annotations
Evidence codes: ISO sequence orthology

Genes annotated directly: ISO from SMPDB (14):
Alad, Alas1, Blvra, Cox10, Cox15, Cpox, Fech, Ftmt, Gusb, Hmbs, Hmox1, Ppox, Urod, Uros

Pathway: erythropoietic porphyria pathway
An autosomal recessive condition due to defects in the uroporphyrinogen III synthase gene.
Identifier: PW:0002216
Synonyms: erythropoietic porphyria disease pathway
Parent terms: is a porphyria pathway
